Organism: Homo sapiens
Source: miEAA, miRBase Seed family mature

microRNAs (1):
hsa-miR-4499

microRNA set: AGACUGA
